Organism: Homo sapiens
Source: Harmonizome dataset DisGeNET Gene-Disease Associations
Set type: disease
Association: gene-disease associations curated from genetic association studies
Measurement: genetic association by data aggregation from genome-wide association and other genetic association studies

Genes (29):
ALDH1A1, CAPZB, CCND1, CD109, CD34, CD99, CIC, EGFR, ERG, EWSR1, EZH2, FAS, FASLG, FOSB, FXYD5, GLI1, HDAC9, HMGA2, IL2, MIB1, MKI67, MMP2, NT5E, PTEN, REN,
SMARCA1, SMARCB1, TP53, VIM

Gene set: Adult Epithelioid Sarcoma
Link: https://www.disgenet.org/browser/0/1/0/C0279545
